Organism: Homo sapiens
Source: Gene Ontology annotations
Aspect: biological process
Evidence codes: IEA electronic annotation; ISS sequence or structural similarity

Genes annotated directly (1):
- RBP4 (retinol binding protein 4): involved in, ISS; IEA

GO term: female genitalia morphogenesis
The process in which the anatomical structures of female genitalia are generated and organized.
Identifier: GO:0048807
Parent terms: is a genitalia morphogenesis; part of female genitalia development
